# restrictive cardiomyopathy

Organism: Homo sapiens
Source: DISEASES (Jensen lab), knowledge channel; confidence from 1 to 5

An intrinsic cardiomyopathy characterized by impaired ventricular filling, with normal or decreased diastolic volume of either or both ventricles typically resulting from increased stiffness of the myocardium.

Genes annotated directly: confidence 5, MedlinePlus (5):
- ACTC1 (actin alpha cardiac muscle 1)
- DES (desmin)
- MYH7 (myosin heavy chain 7)
- TNNI3 (troponin I3, cardiac type)
- TNNT2 (troponin T2, cardiac type)

Identifier: DOID:397
Synonyms: constrictive cardiomyopathy; primary restrictive cardiomyopathy; RCM; restrictive cardiomyopathies
Parent terms: is a intrinsic cardiomyopathy
